# KLF14 (KLF transcription factor 14)

Organism: Homo sapiens
Source: ChEA3 tissue library, ovary
Content: genes co-expressed with the factor in samples of this tissue

Co-expressed genes (300):
TUBB8P9, RP11-424C20.2, AC007279.2, FAM181B, PPY2P, SLC2A7, CTD-2501B8.5, CTD-2290C23.1, RP11-478C6.1, RP11-1100L3.4, RP11-747H12.3, RPL34P27, OR2AG2, RBM22P7, PLA2G12AP2, ELOCP3, RP11-266I3.8, MTATP6P17, MTND1P3, RP11-97F8.1, ATP5MGP2, RPL19P1, GHC-1077H7.2, MTCYBP24, AC024082.3,
RP11-521C20.1, RBM22P6, RP1-315G1.1, OSBPL9P4, DRAXINP1, RP11-443I9.1, IGHVII-53-1, CRYBA4, RP11-22C8.1, RPL7P25, SRSF10P1, CCT7P1, GAD1, OR2S2, OR52A1, RPL7L1P12, AC006987.6, SMARCE1P3, ADH7, RP11-388G3.1, DPY19L2P4, SLN, RPS3AP14, RPL7L1P11, RP11-379B18.1,
IL27, LLPAC-136A2.1, UBE2F-SCLY, PSG10P, UBE2V1P9, RP11-115P21.1, USP12PY, OR8B9P, LHX3, MTND2P5, TBC1D28, MYF5, MTND4P21, CTC-458A3.1, CDK5R2, KRT18P27, RP11-164H5.1, RP11-819M15.1, RPSAP33, RBMS2P1, RP11-14I17.1, C20orf173, RP11-768G7.1, PJVK, RP11-159H20.3,
MYL7, SULT1C5P, SIX2, RP11-701P16.3, IP6K2, ZNF781, AC003045.1, CIR1P1, RPS7P11, CTC-559E9.12, RP11-472B18.1, RADIL, RP11-694I15.7, SIRAL2, DMRTC1, GPR4, CTC-559E9.6, MKRN9P, PLK4, PSMD10P2, NF1P4, NT5DC4, EFTUD2, FUT1, SLC32A1,
SLC35E4, CDH10, AICDA, OSTCP2, RP11-1021N1.1, HMGA1P2, DDX6P2, TYR, SERPINA2, RPL21P135, DBF4B, SLC7A10, SULT1E1, OR1J2, AGGF1P8, SLC7A15P, RXRG, ATCAY, RP11-632K21.3, CAMKV, PQBP1, MTND5P1, OR2B6, FKBP4P6, CHST8,
RBBP8P1, SPACA7, CSH2, CTD-3092A11.3, SPEF1, RP1-131F15.2, RPL7AP60, INSL6, SALL2, RP1-309K20.6, CADM1, ENPP7P2, RP11-471G13.5, BTN2A3P, SYCE2, KRT8P39, TRPV6, CCNB3, NLRP2B, LSG1, RP11-551L14.8, RP11-449L13.2, CCR6, KHDC1L, RP1-40G4P.1,
UNC119B, CRHR2, NPHS1, HNRNPA1L2, CASKIN1, PNLIP, TEKT3, GUSBP8, CCNHP1, AURKC, RP11-182N22.7, AC006026.1, DMP1, CTD-2554C21.2, HSD3BP4, RPL34P1, DMRTC1B, C12orf42, ADAM11, SMAD1, MAGEB18, OLA1P2, RP11-128A6.3, FTHL17, OR2G3,
VDAC1P8, MSC, HNRNPA1P6, DIRAS2, ZNF536, RP11-403D15.1, CLEC1A, AC002310.17, CTB-23I7.3, RP11-561N12.5, RP13-88F20.1, RP11-362F19.2, RBMX2P5, OLFM5P, C1orf226, CPSF1P1, PRSS42P, KDM5D, FOXP2, PPAN, THAP8, ANKRD13C-DT, ZC3H12B, RP4-801G22.3, MKRN4P,
SPMIP5, SMC1B, CCDC102B, AC063976.7, U51561.1, SRSF12, AF186192.5, STK31, STOML1, PRAMEF34P, GML, SEPTIN10P1, PES1P2, OPALIN, ZCWPW2, LINC02898, ZBTB12, PRDM8, PKN3, AC009120.8, TRIM73, WDR87, ST3GAL2, NRGN, HMGB1P8,
C1orf50, PRAMEF14, ELFN2, VDAC2P4, MYADML, ARIH2P1, HOXA6, AC008132.13, GNRHR, SLC25A6P3, LENG9, MEIOC, GXYLT1P4, ZNF404, RBMX2, TEDC2, AL360294.1, ENKUR, DRC11L, RP11-111H13.1, FGF1, RALYL, RP11-820K3.3, ENTREP3, GOLGA7B,
AC073310.4, RPLP0P6, FAHD2CP, CTD-2311M21.2, RP11-690C23.5, ZNF783, C15orf61, DYDC1, C1GALT1P2, CORO2B, GXYLT1P3, HOXD11, TUBB8P2, RP11-87C12.2, OR51V1, ZNF205, ZNF598, RP11-651P23.4, RPS3AP12, CEP126, CDH20, RP11-136I13.1, FBXO17, MLST8, HSP90AB2P,
MAP1LC3B2, INTS13, NRTN, AC068135.1, ABCC13, MYO3B, LRRIQ4, TMEM163, RHBDL1, KRTAP9-6, MYO5BP2, KCNK12, TMEM121B, DNTTIP1, SERBP1P5, BICRA, ELOBP2, PTRH1, PNMA3, ZNF20, TRAIP, TRBV29-1, SMARCC1, MBTPS2, NKX6-1
